Organism: Mus musculus
Source: Enrichr library Allen Brain Atlas
Set type: genes expressed above or below the brain average in a brain structure
Resource: http://www.brain-map.org/

Up-regulated or higher (301):
A1cf, Abca8b, Abhd14b, Abhd16a, Acmsd, Acvr2a, Adamts12, Adgra2, Aff3, Agpat5, Akirin1, Alkbh8, Ambra1, Angptl3, Ankrd16, Ankrd2, Ap2m1, Apom, Armc8, Ascc2, Ascl2, Astl, Atad2b, B4galt3, B4galt6,
Bbs7, Bcl2l2, Bdkrb2, Bmp4, Bop1, Brd7, C10ORF35, C11ORF97, C12ORF71, C17ORF49, C21ORF59, C4ORF26, C4ORF33, C6ORF141, Cables1, Camk2d, Casp3, Cbr1, Ccdc148, Ccdc39, Ccdc54, Cdc34, Cdh4, Cebpa, Cenpt,
Cep55, Chchd6, Chek1, Cldn9, Clec1b, Clk2, Clspn, Cmbl, Cnot1, Cox6b2, Cpa5, Crat, Crk, Crtc2, Cyb5b, Cyp1a1, Cyp8b1, Dhrs1, Dmtf1, Dnaja1, Dnajb12, Dr1, Dtymk, Dus1l, Ebna1bp2,
Edar, Edf1, Edn3, Eef1e1, Efl1, Egfl8, Eif2ak3, Eif2b2, Eif2b4, Elf2, Eloc, Emid1, Entpd6, Epha3, Ephb2, Epm2a, Epn2, Ercc4, Erp27, Espl1, Esrp1, Ess2, Etnk2, Fam120a, Fam149b,
Fam162a, Fat1, Fbf1, Fbxl21, Fbxl6, Fem1a, Fsd2, Fstl3, Galk2, Gimap8, Glod4, Gmip, Gnat3, Golga7, Gpr85, Grpr, Gstk1, Gtf2h4, Heatr1, Hemk2, Hes7, Hic1, Hif1a, Hint2, Hip1,
Hmbs, Hook2, Hsd17b13, Hsf2bp, Hspa1l, Ikbkb, Ilkap, Isg20l2, Itga2b, Elk1, Kcnv2, Kctd4, KIAA0020, L2hgdh, Lag3, Ldaf1, LGALS9B, Lhfpl1, Lima1, Lime1, Lins1, Lipn, Lmo7, Lpar3, Lpcat3,
Lrp3, Lrrn4cl, Lrwd1, Lsm12, Luzp2, Macrod2, Marchf9, Mdc1, Meaf6, Med23, Metrnl, Mindy4, Mios, Mip, Mis18bp1, MORC2, Mrpl44, Myof, Nacc1, Negr1, Nfyb, Nkain2, Nmur1, Noc2l, Nras,
Ntrk3, Ntsr1, Nudcd3, Nudt14, Ocrl, Odad3, Otulinl, Pak2, Pak3, Pag1, Parp14, Patz1, Pcf11, Pcif1, Pcsk9, Pcyox1, Pde6d, Plaur, Plk4, Podnl1, Pold4, Pole2, Polq, Ppm1m, Ppp1r15b,
Ppp1r9b, Ppp6c, Prkci, Prkcsh, Prpf39, Ptdss2, Pth2r, Ptprc, Ptprg, Ptrh2, Ptx3, Pyy, Rab43, Rap2c, Rbck1, Rbm15b, Rcan1, Rnase6, Rnd3, Rnf138, Rpusd1, Rufy4, Rxrb, Rybp, Ryk,
Samd4b, Scn11a, Scyl1, Sec16a, Sh3bp1, Sh3kbp1, Six1, Slc17a4, Slc25a35, Slc25a44, Slc26a8, Slc30a4, Slc35a4, Slc35a5, Slc35f5, Slc39a11, Slc68a1, Slc72a1, Slc9a4, Slitrk5, Spryd4, Ssh1, Ssr3, Stx12, Syce3,
Taf9, Tarm1, Tas2r142-ps5, Tbx20, Tceal5, TCTE3, Polk, Tent5a, Tfcp2, Tfdp1, Tfpt, Tgfb3, Thap2, Thra, Timm22, Tmem11, Tmem185a, Tmem247, Tnr, Top3b, Lcp1, Traf7, Trhr, Trim56, Trpc4ap,
Tsku, Tut1, Twist2, Ubiad1, UGT2B10, Usp10, Usp21, Utp4, Vkorc1l1, Vps37a, Wnt16, Wrap53, Wt1, Wtip, Xpo7, Yme1l1, Zbtb10, Zdhhc21, Zdhhc5, Zfp346, Zfp697, Zfp830, ZNF280B, ZNF395, ZNF446,
ZNF777

Down-regulated or lower (300):
Acyp1, Adamtsl4, Adgre5, Agtrap, Ahcy, Aifm1, Akap12, Aldh18a1, Aldh1l1, Aldh9a1, Amdhd1, Ankdd1b, Anxa5, Ap2a1, Apeh, Apol6, Arpc2, Asgr2, Avil, Awat2, B3galt5, Barhl1, Bean1, Bsnd, C10ORF128,
C17ORF89, C1ORF53, C2ORF82, C6ORF120, C9ORF50, Cacna1s, Caprin2, Carns1, Ccdc61, Cd3g, Cdh12, Cdk5, Cdnf, Cenpo, Cenpp, Cfh, Chat, Cib1, Ckap2l, Cldn12, Cldn7, Clpb, Cma1, Cmklr2, Col11a2,
Col22a1, Coxfa4l2, Cpeb2, Crppa, Cryba2, Ctrl, Cwf19l2, Cyp11a1, Cyp27a1, Cyp2r1, Cyp51, Dcx, Dennd4b, Deptor, Derl3, Dgka, Dmrtb1, Dmxl1, Dnajc5b, Dnmt3b, Dnmt3l, Dscam, Eef1akmt2, Efemp2, Ephb1,
FAM127A, Fam169a, Fam170b, Fbxo28, Fbxo32, Fbxo36, Fbxw10, Fcamr, Fchsd1, Fibp, Fign, Fitm1, Fkbp9, Frem2, G6pdx, Gbe1, Gemin7, Ggct, Glb1l, Gldn, Glp1r, Glra1, Gmeb2, Golgb1, Gp2,
Grhpr, Grm6, Gsr, Gzmk, H1f6, Hadhb, Hal, Haus7, Hhat, Higd1c, Hivep1, Hus1, Hvcn1, Iah1, Igf2bp1, Il36b, Incenp, Ing1, Inpp5a, Irf7, Isl1, Itga3, Itgb1, Kcng4, Kcnj8,
Kcnq1, Kctd8, KIAA2018, Kirrel2, Klk6, Kntc1, Krtcap3, Kyat1, Lca5l, Lif, Lingo4, LOC101928991, LOC102723903, Lpo, Lrrc20, Lrrc3c, Mab21l3, Mael, Mageb1, Map3k10, Map3k6, Mep1b, Mgst2, Mier1, Mill2,
Mitd1, Mob3a, Mpzl3, Mrgprg, Mrpl24, Mrps11, Ms4a7, Mthfs, Mtm1, Mul1, Myf5, Myh13, Nbas, Ndufc1, Nfatc1, Nmral1, Nop10, Nr1h2, Nrip2, Nsmaf, Ntn4, Odf4, Oplah, Or10j5, Or10q1,
Or2c1, OR3A3, Or51e1, Or51s1, Or5i1, Or6f1, Or6n1, Ostn, P2rx5, P2ry1, Pappa2, Pcbd1, Pcolce, Pdcd1, Pdcl2, Pex13, Pex3, Pex7, Pglyrp2, Pgm3, Pias3, Pip4p2, Pir, Pirt, Pknox1,
Plaat1, Pld5, Plekhg6, Plod1, Ppp1r14d, Ppp4c, Ppy, Prdx1, Prpsap2, Psmg2, Ptger1, Pwwp3a, Pmp22, Rab20, Rab3il1, Rbm27, REG1B, Reg3a, Rgs13, Rgs9bp, Ric8b, Ripk2, Rnf8, Rps17, Rttn,
S100a3, Scara5, Scgn, Scn1a, Scrn2, Sema3d, Sema5b, SERPINB1, Serpinb7, Serpind1, Serpinf1, Setbp1, Aig1, Sfr1, Shcbp1, Sit1, Slc12a3, Slc25a15, Slc34a1, Slc35e1, Slc38a2, Slc39a2, Slc5a9, Slc9a8, Smarcd2,
Smc1a, Snupn, Spag6, Spata3, Spice1, Stard9, Stk24, Stk33, Suv39h2, Syne2, Taf9b, Taok2, Tbx2, Tcf7l1, Tmem151b, Tmem185b, Tmem52, Tmx3, Trim31, Trim50, TRIM6-TRIM34, Trim68, Tsc22d3, Tspan12, Tspan8,
Tst, Ttc4, Ttf2, Txnip, Ube2u, Ube2v2, Usp42, Utf1, Vsig10l, Vwa5a, Vwce, Vwde, Wnt6, Zc4h2, Zcrb1, Zdhhc3, Zfhx4, Zfp14, Zfp276, Zfp426, ZNF251, ZNF444, ZNF567, ZNF804B, Zscan5b

Gene set: basolateral amygdaloid nucleus, ventral part
